# Nonhomologous End-Joining (NHEJ) R-HSA-5693571

Organism: Homo sapiens
Source: Enrichr library Reactome 2022
Set type: genes taking part in a curated pathway
Resource: https://reactome.org/download-data

Genes (51):
H2BC15, TDP2, H2BC14, MDC1, H2BC17, BABAM2, LRIF1, UIMC1, H2BC9, KAT5, BRCA1, TP53BP1, RAD50, RNF168, PIAS4, UBE2V2, POLM, H4C15, H2BC11, H2BC26, H2BC1, RNF8, HERC2, BABAM1, H2BC12L,
H2BC12, DCLRE1C, BARD1, H2BC4, PRKDC, H3-4, H2BC13, UBE2N, BRCC3, MRE11, NSD2, H2BC5, PAXIP1, H2BC21, POLL, NHEJ1, ATM, LIG4, ARTN, H2AX, XRCC6, TDP1, H2BC3, ABRAXAS1, XRCC4,
XRCC5
